GO term: pyrimidine nucleoside salvage
Species: Homo sapiens
Database: Gene Ontology annotations
Description: Any process that generates a pyrimidine nucleoside, one of a family of organic molecules consisting of a pyrimidine base covalently bonded to a sugar ribose, from derivatives of it, without de novo synthesis.
Identifier: GO:0043097
Parent terms: is a pyrimidine-containing compound salvage; is a nucleoside salvage; is a pyrimidine nucleoside biosynthetic process
Aspect: biological process
Evidence codes: TAS traceable author statement

Genes annotated directly (2):
- TK2 (thymidine kinase 2): involved in, TAS
- UCKL1 (uridine-cytidine kinase 1 like 1): involved in, TAS
